Organism: Saccharomyces cerevisiae S288C
Source: Gene Ontology annotations
Aspect: biological process
Evidence codes: IBA biological aspect of ancestor; IMP mutant phenotype

Genes annotated directly (1):
- JEN1 (monocarboxylate/H+ symporter): involved in, IMP PMID:10198029; IMP PMID:17710650; IBA

GO term: plasma membrane lactate transport
The directed movement of lactate across a plasma membrane.
Identifier: GO:0035879
Synonyms: lactate plasma membrane transport
Parent terms: is a lactate transmembrane transport
